TAS0612
Homo sapiens, DGIdb

Targets (10):
- PTEN (phosphatase and tensin homolog): JAX-CKB
- RPS6KB2 (ribosomal protein S6 kinase B2): inhibitor; ChEMBL
- RPS6KA3 (ribosomal protein S6 kinase A3): inhibitor; ChEMBL
- RPS6KA6 (ribosomal protein S6 kinase A6): inhibitor; ChEMBL
- RPS6KA1 (ribosomal protein S6 kinase A1): inhibitor; ChEMBL
- AKT3 (AKT serine/threonine kinase 3): inhibitor; ChEMBL
- RPS6KB1 (ribosomal protein S6 kinase B1): inhibitor; ChEMBL
- AKT1 (AKT serine/threonine kinase 1): inhibitor; ChEMBL
- AKT2 (AKT serine/threonine kinase 2): inhibitor; ChEMBL
- RPS6KA2 (ribosomal protein S6 kinase A2): inhibitor; ChEMBL
